geleophysic dysplasia 2
Danio rerio, Alliance of Genome Resources disease annotations

A geleophysic dysplasia that has material basis in heterozygous mutation in exon 41 or 42 of the FBN1 gene on chromosome 15q21.1.

Identifier: DOID:0111726
Synonyms: GPHYSD2
Parent terms: is a autosomal dominant disease; is a geleophysic dysplasia
Evidence codes: IEA electronic annotation

Associated genes (1):
- fbn1 (fibrillin 1): implicated via orthology, IEA based on FBN1 (Hsa)
